Organism: Homo sapiens
Source: Human Phenotype Ontology gene annotations

Genes with this phenotype in their diseases (13):
- NOTCH3 (notch receptor 3): lateral meningocele syndrome (OMIM:130720, 4/6)
- FLNA (filamin A): Frontometaphyseal dysplasia (ORPHA:1826, frequent)
- OCRL (OCRL inositol polyphosphate-5-phosphatase): oculocerebrorenal syndrome (OMIM:309000)
- MAP3K7 (mitogen-activated protein kinase kinase kinase 7): frontometaphyseal dysplasia 2 (OMIM:617137, 8/18); Frontometaphyseal dysplasia (ORPHA:1826, frequent)
- AEBP1 (AE binding protein 1): Ehlers-Danlos syndrome, classic-like, 2 (OMIM:618000, 1/3)
- COL17A1 (collagen type XVII alpha 1 chain): Late-onset junctional epidermolysis bullosa (ORPHA:79406)
- APC (APC regulator of Wnt signaling pathway): familial adenomatous polyposis 1 (OMIM:175100)
- PDGFRB (platelet derived growth factor receptor beta): ocular pterygium-digital keloid dysplasia syndrome (OMIM:621091, 3/3); acroosteolysis-keloid-like lesions-premature aging syndrome (OMIM:601812, 1/4)
- LEMD3 (LEM domain containing 3): Isolated osteopoikilosis (ORPHA:166119, very rare)
- COL7A1 (collagen type VII alpha 1 chain): Localized dystrophic epidermolysis bullosa, pretibial form (ORPHA:79410, frequent)
- ATP7A (ATPase copper transporting alpha): Occipital horn syndrome (ORPHA:198, frequent)
- CREBBP (CREB binding lysine acetyltransferase): Rubinstein-Taybi syndrome due to 16p13.3 microdeletion (ORPHA:353281, occasional); Rubinstein-Taybi syndrome due to CREBBP mutations (OMIM:180849, 2/5); Rubinstein-Taybi syndrome due to CREBBP mutations (ORPHA:353277, very rare)
- EP300 (EP300 lysine acetyltransferase): Rubinstein-Taybi syndrome due to CREBBP mutations (OMIM:180849, 2/5); Rubinstein-Taybi syndrome due to EP300 haploinsufficiency (ORPHA:353284, very rare)

Phenotype: Keloids
Identifier: HP:0010562
Parent terms: is a Atypical scarring of skin
